hsa-miR-502-3p
Homo sapiens, Harmonizome dataset MiRTarBase microRNA Targets

Link: http://mirtarbase.mbc.nctu.edu.tw/php/detail.php?mirtid=MIRT037979
Set type: microRNA
Association: target gene-microRNA associations from low-throughput or high-throughput microRNA targeting studies
Measurement: association by data aggregation

Genes (8):
- ZSWIM6 (zinc finger SWIM-type containing 6)
- RPS27 (ribosomal protein S27)
- DCTN2 (dynactin subunit 2)
- RTF2 (replication termination factor 2)
- COMMD4 (COMM domain containing 4)
- MGAT5 (alpha-1,6-mannosylglycoprotein 6-beta-N-acetylglucosaminyltransferase)
- ASXL2 (ASXL transcriptional regulator 2)
- PITRM1 (pitrilysin metallopeptidase 1)
